Organism: Rattus norvegicus
Source: Gene Ontology annotations
Aspect: molecular function
Evidence codes: IBA biological aspect of ancestor; IDA direct assay; IEA electronic annotation; ISO sequence orthology; ISS sequence or structural similarity

Genes annotated directly (6):
- Itpr3: enables, IDA PMID:8388391
- Xpr1 (xenotropic and polytropic retrovirus receptor 1): enables, IEA; ISO
- Mtor (mechanistic target of rapamycin kinase): enables, ISS; ISO
- Gle1 (GLE1 RNA export mediator): enables, IBA
- Snap91 (synaptosome associated protein 91): enables, IDA PMID:7814377
- Gle1l1 (GLE1 RNA export mediator like 1): enables, IBA

GO term: inositol hexakisphosphate binding
Binding to inositol hexakisphosphate.
Identifier: GO:0000822
Synonyms: InsP6 binding; IP6 binding
Parent terms: is a anion binding; is a alcohol binding
